GO term: bombesin receptor activity
Species: Rattus norvegicus
Database: Gene Ontology annotations
Description: Combining with bombesin to initiate a change in cell activity.
Identifier: GO:0004946
Parent terms: is a neuropeptide receptor activity
Aspect: molecular function
Evidence codes: IEA electronic annotation; TAS traceable author statement

Genes annotated directly (3):
- Brs3 (bombesin receptor subtype 3): enables, IEA
- Grpr (gastrin releasing peptide receptor): enables, TAS PMID:11463790; IEA
- Nmbr (neuromedin B receptor): enables, IEA
